Cholesteatoma
Homo sapiens, Enrichr library Rare Diseases GeneRIF Gene Lists

Set type: genes associated with a disease
Resource: https://www.ncbi.nlm.nih.gov/gene/about-generif

Genes (77):
PSMD10, AQP5, MIR203A, NFKB1, ID1, MIR21, CCL27, MIR183, SERPINB3, FGFR2, MAPK1, PON1, CASP1, PGF, TLR4, EGF, TNFRSF11A, TREM2, BMI1, CDKN1A, LGALS7, AGER, MKI67, MMP9, MIR802,
S100A7, MYC, TIMP1, CCND1, RELA, TCN1, STAT3, PDCD4, LY75, CTSL, TGFB1, CDH1, FGF2, CLDN1, MIRLET7A1, S100A1, IL6, BCL10, TNFSF11, NOS2, GJB2, CAMP, PTEN, TP53, MIR96,
HGF, AKT1, CYLD, NOD2, CXCL8, EREG, EGFR, MAPK3, TLR2, MUC5B, HIF1A, MARVELD2, MMP2, FGF7, NLRP3, VEGFA, CLDN3, CTSD, PYCARD, GJB6, HMGB1, ALOX12, CDKN2A, TREM1, TNFRSF11B,
HAVCR2, CTNNB1
